# trichohepatoenteric syndrome

Organism: Homo sapiens
Source: Rat Genome Database disease ontology annotations
Evidence codes: EXP inferred from experiment; IAGP association of genotype and phenotype

A syndrome characterized by intractable diarrhea, facial dysmorphism, immune abnormalities, and hair abnormalities in nearly all patients with liver and/or skin abnormalities seen in more than half of cases that has material basis in defects in components of the SKI complex.

Genes annotated directly (3):
- AGK (acylglycerol kinase): IAGP from ClinVar PMID:22284826
- SKIC2 (SKI2 subunit of superkiller complex): EXP from CTD; IAGP from ClinVar; IAGP from ClinVar PMID:16199547; 1 more
- SKIC3 (SKI3 subunit of superkiller complex): EXP from CTD; IAGP from ClinVar; IAGP from ClinVar PMID:16199547; 3 more

Identifier: DOID:0111414
Synonyms: fatal infantile diarrhea with trichorrhexis nodosa; phenotypic diarrhea; SD/THE; syndromic diarrhea; syndromic diarrhea/tricho-hepato-enteric syndrome; THES
Parent terms: is a autosomal recessive disease; is a syndrome; is a hair disease; is a Facies; is a Fetal Growth Retardation; is a Infantile Diarrhea
Child terms with annotated genes: trichohepatoenteric syndrome 1 (2); trichohepatoenteric syndrome 2 (1)
